Gene set: positive regulation of monocyte differentiation
Species: Homo sapiens
Database: Harmonizome dataset GO Biological Process Annotations 2025
Description: Any process that activates or increases the frequency, rate or extent of monocyte differentiation. (Gene Ontology, GO_0045657)
Link: http://amigo.geneontology.org/amigo/term/GO:0045657
Set type: biological process
Association: gene-biological process associations from curated gene annotations
Measurement: association by literature curation

Genes (10):
CSF1, CD74, HLA-DRB1, CD4, IL34, ACIN1, DCSTAMP, FES, ZFP36L1, CTNNBIP1
